Organism: Homo sapiens
Source: Enrichr library PFOCR Pathways 2023
Set type: genes read from a pathway figure of a published paper
Resource: https://pfocr.wikipathways.org/

Genes (21):
CYP3A4, CYP3A5, CYP3A41A, UGT2B35, CES2, IMPDH2, UGT2B36, UGT2B7, CYP3A16, ABCC2, CYP3A41B, CYP2C38, CES1D, IMPDH1, CES2H, CYP2C29, CES1, CYP2C39, CYP2C8, CYP3A11, CYP3A44

Set: PMC6681802 F1
Study: PMC6681802
